# PMC6308911-mmc1.xlsx-ENCODE IR IGH NGH-Unnamed 16 INSR

Organism: Homo sapiens
Source: Enrichr library Rummagene kinases
Set type: gene sets mined from supplementary tables of open-access papers
Resource: https://rummagene.com/

Genes (89):
DAB1 TSPAN1 GPC1 CD38 EPHX2 DUSP2 EEF1A2 CRISPLD2 PCDH9 EFS AKAP9 TMEM168 TRIOBP SIPA1L1 ANGPT4 HOPX PSPH SPOCD1 HNRNPA2B1 GABRE MTUS1 PABPN1 TMEM243 ACTG2 GSN
GLYCTK DYNC1I1 CLEC3B SCN9A AGFG2 TBC1D1 OLFML1 ENPP5 LRFN4 PCMTD2 KAZALD1 FRAS1 TAFA2 HAPLN1 IL17RE MMP17 POSTN ISM1 ACVR2A LRRC4C SRSF10 SFRP2 COL7A1 N4BP2 FZD3
SFRP4 H1-3 LIN7A AR RUNX1T1 MYH2 FAM111A SLC7A2 MAF EGFL6 F3 IGF2BP3 FAM171A2 UTP20 TERF1 COMMD3-BMI1 ENPP4 ENC1 MALT1 SCRN2 TSPO CYP7B1 SLC7A13 SCUBE3 ITGA3
BMI1 SCN3A GLIS1 ACAN TRIM63 ETS2 GNG11 NCKAP5 NHLH1 C7 EPHB3 LARP6 GRB14 IL6

Study: PMC6308911
